Organism: Homo sapiens
Source: Harmonizome dataset Pathway Commons Protein-Protein Interactions
Set type: interacting protein
Association: protein-protein associations from low-throughput or high-throughput protein-protein interaction data
Measurement: association by data aggregation

Genes (100):
ACTA2 ACTG2 ACTN2 ACTN3 AKAP9 CALD1 CALM1 CAMK2A CAMK2B CAMK2D CAMK2G CNGA1 CNGB1 CPLX1 DES DLG4 DMD GRIN1 GRIN2A GRIN2B GRIN2C GRIN2D ITGA1 ITGB5 LMOD1
MYBPC1 MYBPC2 MYBPC3 MYH11 MYH3 MYH6 MYH8 MYL1 MYL12B MYL2 MYL3 MYL4 MYL6 MYL6B MYL9 NEB NEFL NFATC1 NFATC2 NFATC3 PLA2G4A PPFIA1 PPFIA2 PPFIA3 PPFIA4
PPP3CA PPP3CB PPP3R1 PRKCA PRKCB PRKCD PRKCZ PXN PYGB PYGL PYGM RAB3A RASGRF1 RASGRF2 RASGRP1 RASGRP2 RASGRP4 RHO RIMS1 SLC17A7 SNAP25 SORBS1 SORBS3 SRPK2 STX1A
STXBP1 SYT1 SYT5 TCAP TLN1 TMOD1 TNNC1 TNNC2 TNNI1 TNNI2 TNNI3 TNNT1 TNNT2 TNNT3 TPM1 TPM2 TPM3 TPM4 TSPOAP1 TTN UBC UNC13B VAMP2 VCL VIM

Set: MCOLN3
mucolipin 3. This gene encodes one of members of the mucolipin cation channel proteins. Mutation studies of the highly similar protein in mice have shown that the protein is found in cochlea hair cells, and mutant mice show early-onset hearing loss and balance problems. Multiple transcript variants encoding different isoforms have been found for this gene. [provided by RefSeq, Nov 2011] (NCBI Entrez Gene Database, 55283)
Link: http://www.ncbi.nlm.nih.gov/gene/55283
